Set: Signaling of Hepatocyte Growth Factor Receptor(Homo sapiens)
Species: Homo sapiens
Database: Harmonizome dataset WikiPathways Pathways
Link: http://www.wikipathways.org/instance/WP313_r79946
Set type: pathway

Genes (33):
CRK, ITGA1, SOS1, MAPK1, PTEN, RAP1A, DOCK1, MAP4K1, PTPN11, ELK1, MAP2K2, RAF1, GRB2, PIK3CA, RAPGEF1, GAB1, ITGB1, MAPK3, PXN, PTK2, PTK2B, HRAS, CRKL, HGF, SRC,
MAPK8, RASA1, PAK1, RAP1B, FOS, JUN, MAP2K1, STAT3
